Relations of Homo sapiens LIMS1 in curated interaction databases, through Pathway Commons

LIMS1 interacts with ACADM (BioGRID) [PMID 35831314]; ACP6 (BioGRID) [PMID 17353931]; ACTB (BioGRID) [PMID 30367047]; ADAMTS9 (IntAct/BioGRID) [PMID 23414517]; ASPM (IntAct/BioGRID) [PMID 26496610]; ATF2 (BIND) [PMID 15546613]; ATXN10 (IntAct/BioGRID) [PMID 23414517]; BCAR1 (BioGRID) [PMID 33001583]; BMP2K (IntAct/BioGRID) [PMID 26186194, 28514442]; BTF3 (BioGRID) [PMID 33644029]; CATSPER1 (IntAct/BioGRID) [PMID 32296183]; CCN2 (IntAct/BioGRID) [PMID 23414517]; CDC5L (IntAct/BioGRID) [PMID 20467437]; CMAS (IntAct/BioGRID) [PMID 26186194, 28514442, 33961781]; COL8A1 (IntAct/BioGRID) [PMID 32296183]; CSRP3 (IntAct/BioGRID) [PMID 23414517]; CTNNB1 (BIND) [PMID 15735679]; CUL3 (BioGRID) [PMID 35563538]; CWF19L2 (IntAct/BioGRID) [PMID 32296183]; DAPK1 (IntAct/BioGRID) [PMID 29513927]; E2F1 (BIND) [PMID 11799067, 15619620]; E2F3 (BIND) [PMID 11799067]; E2F4 (BIND) [PMID 11799067, 15525513, 15782160]; EHMT2 (IntAct/BioGRID/HPRD) [PMID 16189514]; ESR1 (BIND) [PMID 15345050].
LIMS1 interacts with FAM90A1 (IntAct/BioGRID) [PMID 32296183]; FERMT2 (BioGRID) [PMID 25086068]; FERMT3 (BioGRID) [PMID 25086068]; FKBP5 (BioGRID) [PMID 35271311]; FLI1 (BIND) [PMID 16007217]; FMR1 (IntAct/BioGRID) [PMID 23414517]; FOXO3 (BIND) [PMID 15688014]; GEM (IntAct/BioGRID) [PMID 32296183]; HIF1A (BIND) [PMID 15780936]; HNF4A (BIND) [PMID 14988562]; HNRNPU (BioGRID) [PMID 22939629]; ILK (BIND/IntAct/DIP/BioGRID/HPRD) [PMID 10022929, 11331308, 12167643, 15565145, 17353931, 18339839 and 21 more]; INO80B (IntAct/BioGRID) [PMID 32296183]; IPO7 (IntAct/BioGRID) [PMID 23414517]; JUN (BIND) [PMID 15546613]; KIF22 (IntAct/BioGRID) [PMID 26496610]; KPRP (IntAct/BioGRID) [PMID 32296183]; LMO3 (IntAct/BioGRID) [PMID 32296183]; LPXN (IntAct/BioGRID/HPRD) [PMID 16189514]; LZTR1 (BioGRID) [PMID 30442762]; MAPK3 (IntAct/BioGRID) [PMID 32707033]; MAPT (BioGRID) [PMID 23554879]; MBD1 (BIND) [PMID 14633992]; MBD2 (BIND) [PMID 14633992]; MBD3 (BIND) [PMID 14633992].
LIMS1 interacts with MBIP (IntAct/BioGRID) [PMID 19060904]; MECP2 (BIND) [PMID 14633992]; METTL2B (BioGRID) [PMID 35831314]; MYC (BIND/IntAct) [PMID 15780936, 21150319]; MYH4 (IntAct/BioGRID) [PMID 28514442, 33961781]; MYH7 (BioGRID) [PMID 26186194, 33961781]; MYO15B (BioGRID) [PMID 32296183]; MYO18A (IntAct/BioGRID) [PMID 26186194, 28514442, 33961781]; NCK2 (BIND/IntAct/BioGRID/HPRD) [PMID 9843575, 10022929, 10574708, 15721255]; NEB (IntAct/BioGRID) [PMID 23414517]; OSR2 (IntAct/BioGRID) [PMID 23414517]; PA2G4 (BioGRID) [PMID 35831314]; PARVA (IntAct/BioGRID/HPRD) [PMID 11331308, 12432066, 26186194, 28514442, 33961781, 35831314]; PARVB (IntAct/BioGRID) [PMID 26186194, 28514442, 33961781]; PARVG (IntAct/BioGRID) [PMID 26186194, 28514442, 33961781]; PEG3 (IntAct/BioGRID) [PMID 23414517]; PLCE1 (IntAct/BioGRID) [PMID 23414517]; PLEKHA4 (BioGRID) [PMID 31091453]; POLR2A (BIND) [PMID 15899964]; PRKN (BioGRID) [PMID 35256949]; PTK2 (BioGRID) [PMID 35831314]; PXN (BioGRID) [PMID 26186194, 33961781]; RABGAP1 (IntAct/BioGRID) [PMID 26186194, 28514442, 33961781]; RAD51D (IntAct/BioGRID) [PMID 32296183]; RBBP8 (IntAct/BioGRID/HPRD) [PMID 16189514, 31515488].
LIMS1 interacts with RBL2 (BIND) [PMID 15525513]; REPS1 (BioGRID) [PMID 26186194]; RSU1 (IntAct/BioGRID/HPRD) [PMID 15878342, 23414517, 25416956, 26186194, 26344197, 28514442 and 2 more]; SCNM1 (IntAct/BioGRID) [PMID 32296183]; SGO1 (IntAct/BioGRID) [PMID 26496610]; SMURF1 (BIND/BioGRID/HPRD) [PMID 15761153, 31578224]; SNW1 (IntAct/BioGRID) [PMID 20467437]; SP1 (BIND) [PMID 15780936]; SRRT (BioGRID) [PMID 26186194]; STK11 (IntAct/BioGRID) [PMID 14676191]; STUB1 (BioGRID) [PMID 23554879]; TAF1 (BIND) [PMID 15899964, 15988478]; TBC1D22B (IntAct/BioGRID) [PMID 32296183]; TCEA2 (IntAct/BioGRID) [PMID 32296183]; TGFBR1 (BIND/HPRD) [PMID 15761153]; TMEM132A (IntAct/BioGRID) [PMID 26496610]; TMSB4X (BIND/HPRD) [PMID 15565145]; TP53 (BIND) [PMID 15780936, 16009130]; TRIM28 (BioGRID) [PMID 29955894]; TRIM67 (BioGRID) [PMID 36215168]; TRIO (IntAct/BioGRID) [PMID 23414517]; TRIP6 (IntAct/BioGRID) [PMID 26186194, 28514442, 33961781]; TTN (IntAct/BioGRID) [PMID 23414517]; TYMS (IntAct/BioGRID) [PMID 26186194, 28514442, 33961781]; USP11 (IntAct/BioGRID) [PMID 23414517].
LIMS1 interacts with XRCC5 (IntAct/BioGRID) [PMID 26496610]; ZIM2 (IntAct/BioGRID) [PMID 32296183]; ZMYM4 (IntAct/BioGRID) [PMID 23414517]; ZNF160 (IntAct/BioGRID) [PMID 23414517]; ZNF410 (IntAct/BioGRID) [PMID 32296183]; ZNF417 (IntAct/BioGRID) [PMID 32296183]; ZNF564 (IntAct/BioGRID) [PMID 32296183]; ZNF587 (IntAct/BioGRID) [PMID 32296183]; ZRANB1 (BioGRID) [PMID 35944360].
LIMS1 is in a complex with ILK (CORUM) [PMID 20717960]; PARVA (CORUM) [PMID 20717960].